PMC4530868-pone.0135339.s005.xls-MI-specific miRNA-TF network-Molecule 1 MITF
Homo sapiens, Enrichr library Rummagene transcription factors

Study: PMC4530868
Set type: gene sets mined from supplementary tables of open-access papers
Resource: https://rummagene.com/

Genes (140):
E2F2, JUNB, NFE2L1, SMAD3, SP4, TFAP4, ETS2, ZNF148, CREB1, GABPA, TP63, POU3F2, FUBP1, ZEB1, ESR2, CREM, HIF1A, NKX3-1, HMGA1, ARID5B, PBX1, HOXA10, IRF1, VEZF1, TFAP2A,
APEX1, AR, MYBL2, KLF4, YY1, STAT5B, FOXC1, SOX9, HNF1A, HOXA9, ATF1, BACH2, NFATC1, EGR1, RFX1, SRF, PPARG, FOXM1, EGR3, RBPJ, ALX1, NFYB, LMO2, FOXJ2, MTF1,
TGIF1, NFKB1, TEAD1, BRCA2, SP3, ETV4, MEF2D, PPARD, ELK1, CDCA7L, ZBTB6, ATF6, NR5A1, E2F5, ATF2, ZBTB7A, JUND, TFAP2C, SPI1, FLI1, HLTF, FOXD3, HLF, CUX1, STAT3,
SMAD1, SREBF2, JUN, TP73, PAX6, TP53, ETV5, FOXO1, RORA, RELA, BCL6, SP1, NFYC, KLF12, DDIT3, STAT1, MEIS1, REL, USF1, ZBTB5, EP300, HSF2, DND1, CEBPB, BRCA1,
BACH1, E2F3, CEBPA, MITF, MAFG, FOXD1, FOS, STAT4, MYB, HNF4A, NFATC3, CTCF, SMAD4, MEF2A, RREB1, SMAD2, PPARA, STAT5A, NFIA, EGR2, CDC5L, E2F1, ETS1, POU2F1, RARG,
IRF2, TBP, NR3C1, AHR, ERG, NFAT5, RARB, FOXO3, EPAS1, ZBTB2, ESR1, SMAD7, TCF3, GATA3, SREBF1
